Organism: Mus musculus
Source: Mouse Genome Informatics, Mammalian Phenotype annotations of single-gene genotypes

Genes whose perturbation gives this phenotype (13):
- Fgf2 (fibroblast growth factor 2): Fgf2<tm1Zllr>/Fgf2<tm1Zllr> PMID:9687490
- Bloc1s2 (biogenesis of lysosomal organelles complex-1, subunit 2): Bloc1s2<tm1Wli>/Bloc1s2<tm1Wli> PMID:27719760
- Apc2 (APC regulator of WNT signaling pathway 2): Apc2<tm1Mno>/Apc2<tm1Mno> PMID:22573669
- Ppil1 (peptidylprolyl isomerase (cyclophilin)-like 1): Ppil1<em3Jgg>/Ppil1<em3Jgg> PMID:33220177; Ppil1<em4Jgg>/Ppil1<em4Jgg> PMID:33220177
- Plaur (plasminogen activator, urokinase receptor): Plaur<tm1Mlg>/Plaur<tm1Mlg> PMID:12533622
- Cdk5rap2 (CDK5 regulatory subunit associated protein 2): Cdk5rap2<an>/Cdk5rap2<an> PMID:20460369
- Nde1 (nudE neurodevelopment protein 1): Nde1<tm1Caw>/Nde1<tm1Caw> PMID:15473967
- Wdr62 (WD repeat domain 62): Wdr62<Gt(AF0003)Wtsi>/Wdr62<Gt(AF0003)Wtsi> PMID:24875059
- Katnb1 (katanin p80 (WD40-containing) subunit B 1): Katnb1<tm1a(EUCOMM)Hmgu>/Katnb1<tm1a(EUCOMM)Hmgu> PMID:25521379
- Ppt1 (palmitoyl-protein thioesterase 1): Ppt1<tm1Aj>/Ppt1<tm1Aj> PMID:15649713
- Tafa2 (TAFA chemokine like family member 2): Tafa2<tm1Zgwg>/Tafa2<tm1Zgwg> PMID:30137205
- Mycbp2 (MYC binding protein 2, E3 ubiquitin protein ligase): Mycbp2<tm1.1Adia>/Mycbp2<tm1.1Adia> PMID:17901218
- Cd40lg (CD40 ligand): Cd40lg<tm1Imx>/Cd40lg<tm1Imx> PMID:15071493

Phenotype: loss of cortex neurons
loss of neurons in the cortex region of the brain, commonly due to an apoptotic event
Identifier: MP:0003241
Parent terms: is a abnormal cerebral cortex morphology
